Organism: Homo sapiens
Source: Enrichr library DisGeNET
Set type: genes associated with a disease
Resource: https://www.disgenet.org

Genes (10):
- MT-TA (mitochondrially encoded tRNA alanine)
- PRNP (prion protein (Kanno blood group))
- DGUOK (deoxyguanosine kinase)
- TYMP (thymidine phosphorylase)
- POLG (DNA polymerase gamma, catalytic subunit)
- PINK1 (PTEN induced kinase 1)
- HTC2 (hypertrichosis 2 (generalized, congenital))
- RERE (arginine-glutamic acid dipeptide repeats)
- ABL2 (ABL proto-oncogene 2, non-receptor tyrosine kinase)
- FARS2 (phenylalanyl-tRNA synthetase 2, mitochondrial)

Gene set: Alpers Syndrome (disorder)
